# PC(14:0/18:0)

Organism: Homo sapiens
Source: Harmonizome dataset HMDB Metabolites of Enzymes
Set type: metabolite
Association: protein-metabolite associations by manual literature curation
Measurement: association by literature curation

Genes (77):
PLSCR1, PLA2G15, ATP8B4, PLA2G4E, PLA2G2A, CLC, ATP8A1, ATP8B2, PLA2G2D, PLA2G2F, PLA2G1B, PLD6, PLD3, PLA2G5, PNPLA6, ATP10D, PLA2G4F, CHKA, PCTP, PLTP, PLSCR3, PITPNA, ARFGAP1, PLA2G4A, ATP10B,
PLD1, ATP8B1, PLSCR5, APOA5, LCAT, PLA2G2C, PEBP1, PLA2G2E, SGMS1, ATP11B, BDH1, LYPLA2, ABCB4, SCGB1A1, CHPT1, PITPNB, PLA2G3, PLA2G12A, PITPNM1, ATP11C, PLCD3, PLD2, PLA2G4C, PLA2G4B, PLA2G4D,
PCYT1B, PITPNM3, ATP8A2, LYPLA1, LPCAT2, PLA2G10, PEBP4, PLSCR4, ATP8B3, LPCAT1, ATP10A, LPCAT3, PLA2G6, ATP9A, PLD4, PITPNM2, PTDSS1, PEMT, PCYT1A, SGMS2, ATP11A, PLB1, LRAT, MOGAT2, PLSCR2,
CEPT1, PLA2G12B

Link: http://www.hmdb.ca/metabolites/HMDB07871
